microRNA set: MTMR4
Species: Homo sapiens
Database: miEAA, NPInter mature

microRNAs (107):
hsa-miR-2053, hsa-miR-4255, hsa-miR-17-3p, hsa-miR-106b-3p, hsa-miR-1302, hsa-miR-519b-3p, hsa-miR-485-3p, hsa-miR-3185, hsa-miR-4293, hsa-miR-2114-3p, hsa-miR-302e, hsa-miR-4310, hsa-miR-93-3p, hsa-miR-1912-3p, hsa-miR-877-3p, hsa-miR-3152-3p, hsa-miR-526b-3p, hsa-miR-302c-3p, hsa-miR-130a-3p, hsa-miR-3121-3p, hsa-miR-27b-3p, hsa-miR-650, hsa-miR-449a, hsa-miR-433-3p, hsa-miR-1236-3p,
hsa-miR-1322, hsa-miR-372-3p, hsa-miR-519e-3p, hsa-miR-193b-3p, hsa-miR-23a-3p, hsa-miR-125b-5p, hsa-miR-520d-3p, hsa-miR-466, hsa-miR-3120-3p, hsa-miR-96-3p, hsa-miR-382-5p, hsa-miR-302b-3p, hsa-miR-2277-3p, hsa-miR-1275, hsa-miR-105-3p, hsa-miR-103a-2-5p, hsa-miR-4295, hsa-miR-4298, hsa-miR-152-3p, hsa-miR-302d-3p, hsa-miR-629-3p, hsa-miR-488-3p, hsa-miR-106a-3p, hsa-miR-520a-3p, hsa-miR-16-1-3p,
hsa-miR-520b-3p, hsa-miR-195-3p, hsa-miR-146a-3p, hsa-miR-520c-3p, hsa-miR-515-3p, hsa-miR-449b-3p, hsa-miR-4303, hsa-miR-107, hsa-miR-3157-5p, hsa-miR-16-2-3p, hsa-miR-496, hsa-miR-196b-3p, hsa-miR-20a-3p, hsa-miR-519c-3p, hsa-miR-3182, hsa-miR-24-2-5p, hsa-miR-15b-3p, hsa-miR-218-1-3p, hsa-miR-148a-3p, hsa-miR-1909-3p, hsa-miR-497-3p, hsa-miR-130b-3p, hsa-miR-1237-3p, hsa-miR-2052, hsa-miR-3065-3p,
hsa-miR-6838-5p, hsa-miR-23b-3p, hsa-miR-3153, hsa-miR-124-3p, hsa-miR-454-3p, hsa-miR-302a-3p, hsa-miR-548d-3p, hsa-miR-500a-3p, hsa-miR-15a-3p, hsa-miR-3146, hsa-miR-4287, hsa-miR-335-3p, hsa-miR-3184-5p, hsa-miR-20b-3p, hsa-miR-3126-3p, hsa-miR-1250-5p, hsa-miR-18b-3p, hsa-miR-2117, hsa-miR-424-3p, hsa-miR-519a-3p, hsa-miR-519d-3p, hsa-miR-520e-3p, hsa-miR-148b-3p, hsa-miR-132-3p, hsa-miR-4266,
hsa-miR-18a-3p, hsa-miR-373-3p, hsa-miR-942-5p, hsa-miR-301a-3p, hsa-miR-301b-3p, hsa-miR-513c-5p, hsa-miR-548s
